Gene set: ZBED4
Organism: Homo sapiens
Source: Harmonizome dataset JASPAR Predicted Human Transcription Factor Targets 2025
Set type: transcription factor
Association: target gene-transcription factor associations predicted using known transcription factor binding site motifs
Measurement: association by computational motif search
zinc finger, BED-type containing 4.  (NCBI Entrez Gene Database, 9889)
Link: https://ncbi.nlm.nih.gov/gene/9889

Genes (2500):
CHD6, KMT5B, TBCD, SLC25A6, RBFA, PANX2, PCBP3, CERS1, GTPBP6, LARP4B, PRICKLE1, OTUD7A, CFAP410, GOLGA8A, JAG2, B4GALNT4, GRID1, PRKCA, WIZ, PAOX, LRIG1, NFYB, LOC102724428, PTPRN2, TTLL12,
ASMTL, BRD4, CACNA1H, FARP2, TCFL5, BRD1, USP12, ADCY9, USP48, NMT2, TCF3, TMEM87B, CDYL2, STK39, USF2, ASPG, DNMT3A, ARL4C, HSPG2, RPUSD1, ANKMY1, UNKL, DOK7, KLHL21, UBL4A,
KLHL26, KCNH2, CYTH1, SEC16A, GRB10, LRRC75A, RAB40B, TXNDC5, BRD3, KCNJ4, NFATC1, MIA3, MTRR, NETO2, NOTCH1, RET, NCAPH2, GPR161, ZNF367, PITPNA, SHANK3, SLC25A23, IQANK1, MAZ, PPP2R3B,
FNBP1, CAMSAP1, HCN2, LONP1, CTXN1, AXIN2, NOTCH2NLB, DIP2C, AGPAT3, CCDC40, GPR153, IGSF3, PCYT2, NXPH4, TPPP, AK7, ELF2, CACNA2D3, ATP2B4, LYNX1, CDH2, PNCK, FMNL3, MRPL41, TMEM271,
CLPTM1L, SHC2, SCYL1, ZNF200, TMEM59L, INPP5A, DENND1A, RAPGEF1, CBX4, DCHS1, CMIP, BNC1, TAF5L, RASGRP2, CHSY1, MAOA, TLE5, TBC1D16, FAM171A1, DOP1B, ENTREP2, ANKRD11, WNT6, RAD21L1, ZNF480,
POU3F1, PER3, IRS2, SHROOM2, ARHGDIA, UBQLN4, IQSEC1, CSNK1D, KLF16, ADRA2C, SHB, JAZF1, PIP4K2A, KLF15, COL6A1, NCOA3, RRM2B, SHISA6, RASGEF1A, INSYN1, PPP3CA, GNAQ, RORA, TMEM200C, RCOR1,
ANKRD44, RAPH1, KIAA0930, ABCA2, ARHGAP21, GRIN2C, UBALD1, RNPC3, MED16, JAK1, VPS9D1, NXN, PITPNM3, GNG4, CRLF1, SLC75A1, FBXL14, PRKCZ, LMBR1, CDH15, TIGD5, RBFOX2, ARHGAP39, UBE2M, PDGFA,
PURB, LYNX1-SLURP2, RABEP1, GPR143, PXDN, SUMO2, SYCP2, NRXN2, ADGRL1, NCOR2, TOLLIP, SAMD1, PIP4K2B, DIRAS1, POLR2J3, ATXN2L, MYO1E, ASAP3, HRH3, CHKB, NBPF10, LAMA1, GDNF, CLIP1, PXMP2,
PAXIP1, OLFM2, PPP4R1, BEGAIN, SYNCRIP, GPC1, SLC22A23, CBX2, SMIM1, ANKRD13B, ASPNAT, PIEZO1, INHBB, SCO2, REPS1, RCAN2, CADM4, AGRN, URB2, EZH2, CFAP90, TFDP1, CYRIA, NR3C2, PRR20E,
PHF2, GPRIN1, CCDC85C, CCNQ, SPDYE10, STX2, CDC42BPB, BRF1, CNKSR3, POFUT2, GRIK4, SH3PXD2B, LRRC42, SH3BP4, TARBP1, SCUBE1, HS6ST1, EPB41L4B, KLF3, UBTD2, FBXL16, DTNB, RGS12, PHF21B, KCNJ11,
HDAC9, KCNMA1, REV1, FAM171A2, CREBBP, MXRA7, RELB, SPG7, RPH3AL, CHTF8, DERPC, EMD, LMNB2, PARD3, TGFBRAP1, PHIP, HID1, KPNA1, ZFR2, KMT2C, FAM131B, MAFA, IFT25, SCAF4, ICOSLG,
PDZD4, CASKIN1, TTC28, WDR1, ISYNA1, PTPRS, FLT4, ELFN1, LY75-CD302, POGZ, ABO, ANKRD50, NUP210, HYOU1, KPNA4, MYO1D, POLE, CACNB1, CBLN1, EGLN3, IGDCC3, ZBTB7A, LGI2, FNDC10, GIT1,
IQSEC2, DPEP3, UBIAD1, LRRC4, USP28, BEX2, ZNF787, NRAS, EPPK1, CORIN, AFDN, ABL2, JAKMIP1, GJA3, SMIM10L2B, PGBD5, PANK4, MAPK12, COMMD3-BMI1, DOCK9, MAP3K5, ZBTB18, NTAN1, SNAP91, CST3,
INSR, MARCKSL1, PCDHA4, MYZAP, TNIP2, NLRP3, AGO2, TSPAN14, EPB41L2, USP13, TXNL4A, FBXL3, KLF13, NIN, LAMA5, NRCAM, PTBP3, TFEB, NKX6-2, AQP5, ST6GAL2, ABCB10, GLB1L2, NRBP2, KIF13A,
IFFO2, DPEP2, MAD2L2, B4GALT6, AK8, PACSIN2, DVL1, SMCO4, PXDC1, NKAIN1, DSCAM, DUSP7, IL11, ADAMTS7, RALGDS, MAPK8IP2, ATXN1, TMEM253, CDK4, LATS2, BAIAP2, MAP1LC3B, SS18L1, FOXO6, NTAQ1,
ZCCHC24, BEND7, PSMD13, SIRT3, CELSR1, BATF3, VEGFB, KCNQ3, DICER1, RGS11, ARHGAP35, ZBED4, CDON, GSC2, SFMBT1, WIPF1, MMP23B, ETF1, DNLZ, AP1S3, ADD2, DGKE, MAP6D1, USP24, CMTM4,
NGB, MYO5B, H3C13, SLC39A13-AS1, SYNE3, BCOR, CD24, C1QL2, UQCC5, TSPY10, NRG3, LIN9, MCRIP1, MAP3K9, TMEM18, PUSL1, NOTCH3, LRRC4B, YPEL1, COL18A1, PPP1R1A, MEX3D, DSC3, HAGH, CD99L2,
VIPR2, ZNF592, CHST9, HTR1D, TJP1, SEMA5A, HDAC4, HACD1, CPSF7, SDHAF2, WNT3A, MTCL2, GALE, RBBP7, SAP130, PTCH1, RRBP1, DNMBP, FGF3, DCUN1D2, TEAD4, GINS1, RAI2, TNFSF4, BLACAT1,
PTGES2, TOX3, VDAC1, SHANK1, SLC9D1, ZFTRAF1, MCF2L, TBC1D9B, RNF216, ELOVL2, TSNARE1, CLASP1, CTNND2, STON2, HP1BP3, CCDC88C, SNX4, PLEKHA7, USP6NL, CLUL1, FZD8, AHDC1, CIMIP3, BARX1, IGLON5,
RPS6KA3, CALY, SDC1, BACH2, PKD1, NKX3-2, FAHD1, COX6B2, DKK3, TONSL, SLC7A5, ALS2CL, FOXP1, LRRC3, PMEPA1, HMGN1, BID, ZBTB22, GATD1, ST20-MTHFS, HSF1, KCNQ2, ADCY6, RPS6KA5, NACC2,
RCAN1, ABHD12, RAB3B, RGS9BP, MEAF6, LRFN1, DGKD, RNF126, PCDH1, GDF11, THRB, DCBLD2, AGPAT2, GSE1, LCORL, COLEC12, ELAVL1, QTMAN, ATP2A3, CYP27C1, ATP9A, PITX1, DRC4, EPS15L1, JUND,
ZBTB20, ZSWIM9, PLPPR3, EMILIN3, LGALS12, RGS19, OPRL1, LRP11, RGS7, ZBTB39, ALKAL2, PSMG2, USP49, HES4, XKR4, B3GAT1, CDT1, HES6, MAPK9, ZDHHC11B, PRDM4, ASAP1, ANKRD33B, P4HA3, SHISA8,
C1QL1, CHCHD7, BCL11B, ACAN, PTPN3, PALM2AKAP2, COBL, CTAG1B, MYO10, PEBP4, TDRP, AHNAK2, MNX1, GAB2, CSNK2A2, STRBP, STAU1, PPP1R13B, FLRT1, ACVR2B, BOP1, CLTCL1, GSAP, SCAI, KLF12,
RELN, BMP7, GFOD1, UNC79, BTBD7, JMJD8, CHST1, UBE2Q1, STAU2, UBTF, YBX2, FAM193A, RHEB, FAM120A, IRX2, LGR4, HDGFL3, TAOK3, PHLDA3, KIAA1958, CDK19, LIN54, SLC24A3, KDM5B, SLC6A3,
KCNA7, SORCS3, TRIM3, CPNE7, MFHAS1, SPIRE1, TEAD1, RAB11FIP1, CTTNBP2, CTDSPL, GALNT9, CARD10, HMGA1, BEAN1, ARL8A, ZNF652, LOC102724560, IRX1, ELF4, CHD1, HELZ, NAP1L4, PATZ1, SUSD1, PARD6G,
PHYKPL, TMPPE, GLB1, KDM1B, TPMT, ACSL1, DIPK1C, GDPD5, ZNF395, LPAR1, CLSTN1, SLC15A4, ELOB, LIMD2, BRCC3, PAQR7, METRNL, NKD1, LPAR2, PGAM4, ABCD1, AKAP8, GAS1, ATP6V1E2, SLC17A7,
ACSL6, SOCS6, HNRNPC, TMEM240, POLR2L, CCNE2, AIFM3, ARHGAP32, MPP3, SIK3, CAMK2G, MZT2A, SEMA7A, SALL3, MEGF6, QSOX2, ANKS6, RHBDF1, TMEM141, ELOVL7, RGS10, CD47, STKLD1, UBXN6, TMCC3,
ATL2, AKT2, PURG, WRN, RGS17, SPTSSA, DHRS13, FAM89A, RAB35, VAV2, RBPMS2, SLC12A7, PELI1, KANSL1, SEPHS1, BPTF, PALM, RNF103-CHMP3, HNRNPL, MYO9A, HECW2, VSTM4, CHKA, HCN4, TMEM250,
FBXO36, DACT3, AMFR, CDKN2D, SLC22A15, INSYN2A, SOS2, ZNF598, NPW, SLC35B2, STX1A, SOX8, NCS1, NOXO1, ILRUN, SRSF2, SPPL3, S1PR2, ZBTB12, SMARCC2, LINGO1, DIPK1A, DENND4A, SERINC5, BRD10,
WDR81, CRACDL, ZBTB2, IRX3, FAM168B, PAXX, CAPN15, DLG5, ABCC4, FAM110C, CPAMD8, ZIC2, CEBPD, NUCKS1, SMAD9, SEMA6B, STK10, TMTC4, LHX4, MIER2, ZMIZ2, CRTAC1, GNG7, TMIE, ASCL2,
ZMYND19, WIPI1, ANKRD13D, NOL4L, SLC9A3, ROGDI, IRF2BP2, USF3, SLC2A4RG, RADIL, NR2F6, TMEM229A, RBM24, ADM2, DHX15, CCNI, BCLAF3, RASSF2, FAM174C, PHF10, RNF212, LMF2, ASPH, SURF4, DGCR2,
MPST, SAMD4A, MEMO1, DYNLT1, PLXND1, SNTG2, ABR, MELTF, PSME4, HSF5, KIF21B, DGKI, PRXL2B, ADAMTS16, ZNF236, PABPC1L2B, RASGEF1C, NOXA1, MAPK3, GALNS, LPIN2, SMAD7, GRIK3, TMEM158, PROCA1,
CAMK1D, DUSP8, NUDT3, SLC17A5, DCTD, MRTFA, HMX3, HTR7, FAM53B, DBNDD1, PITPNM2, FBXW7, TP53BP2, UBE2N, CENPV, PLEC, FEM1C, CYB5R3, ZNF629, LOXL4, SCMH1, TM6SF2, RAP1GDS1, SDC3, PCBD1,
SLIT3, FGF18, HOXA4, COA8, HAND2, LMF1, ANKRD63, DHCR24, RBFOX3, UXS1, WNT7B, RFFL, MRPL38, TMEM54, CTU2, ZNF768, FAM217B, ARRB1, PHF23, BRD3OS, RSRC1, PRR36, GUCY1A2, NUBP2, SLC52A2,
WNT9A, ANKRD40, DCAF1, KHSRP, CYB561, OPRK1, CCDC71L, SLC7A1, SHANK2, KCNG3, SELENON, TESC, B4GAT1, USP9X, ANAPC4, RNF157, FAM135B, TCF7, SMKR1, ASAP2, SYT7, PBRM1, ANKRD16, HDHD3, MCOLN3,
FGFR2, FBH1, TAF10, EEFSEC, PEAK1, PABPC1, MMP28, TBC1D2B, SH2D7, IGFBP7, ZNF703, ZSWIM6, ABCC8, FOXL2, IFT81, KDM7A, TP53INP1, TCF15, ISM2, CDC42EP4, PHF13, MRPL40, ACYP2, ADGRG2, POLR1D,
RNASEH1, TOX4, CORO1C, SLC15A1, UNC13D, FOSL2, MYO18A, GPR157, SEL1L3, FAM169A, PPP1R9B, CELSR3, ADA, NANOS1, LMX1B, FBXO30, TMBIM6, FRYL, PLCB3, U2AF1, DENND4B, VOPP1, PGP, EML5, SOX7,
WHRN, EHBP1L1, GFER, NR6A1, HNRNPU, MTURN, TRPV4, FAXC, EVA1B, ARHGEF11, SSBP2, MSL3, WAPL, QKI, MERTK, PRDM10, SSX2IP, DBN1, LRRC41, NID1, GSPT1, FGFR3, AFAP1, MED15, BTBD1,
SH3GL1, AP3D1, DRD1, ZDHHC20, SLC66A2, SHE, SH2D5, SHROOM1, SP4, TXN2, KLF10, AK3, INO80D, KIAA2013, TMEM129, PHC2, JMJD6, DLGAP3, DGCR6L, FASN, KLHL11, KAT6A, DIDO1, FIGNL2, MBNL3,
NCKAP5L, METRN, LAMC1, RPL15, TMEM187, AEBP1, NKX3-1, ADGRB2, ADAP1, PRKRA, PJVK, ENO1, XYLT1, MFSD6, DDX19B, AARS1, CDC34, SMAGP, SULT4A1, BLTP2, PCBP1, TSPAN7, H2AC11, MTA3, POMGNT2,
APEH, UNCX, NME3, SLC4A7, HBA1, UFSP1, FZD5, AHCTF1, ANKLE2, GFPT1, BAIAP3, ERO1A, NKAIN2, FAM193B, SOX1, FOXK1, JPH1, NFKBIA, USP35, PRKAA2, PLPP3, SIVA1, GPR155, TTC7B, IGF1R,
RICTOR, BAZ1B, SDK1, HIP1, PPP1R14B, ACOT7, TBC1D20, PLA2R1, ZNF316, COL5A3, FOXL2NB, TELO2, PI4KA, COX6A2, SPNS2, NAT14, RCC2, A4GALT, GABBR2, PRKAA1, ATP2B1, SIGIRR, SERPINE2, KMT2B, KDELR2,
SPATA2L, DDHD1, TGIF2-RAB5IF, H2BC4, TMUB1, CDH22, MYLK3, PDF, SETD5, WNT7A, IL15RA, PRRT4, SCAMP5, CDK17, TSTD1, NHLRC1, OTUD4, DNMT1, UBE2L5, FOXD2, LAGE3, BMP2K, DCLK3, DCAF5, TRIM47,
FKBP8, KCTD11, ZNF746, CDIP1, TRIO, CATSPERQ, ITPK1, KCTD12, FCHSD2, ARID3B, HELZ2, ATP2B3, GALNTL6, KIF21A, TMEM243, INTS12, NPIPA2, COL23A1, SLC25A25, PLAG1, KIAA1549, CACNA2D2, H2AC19, YAF2, VPS26C,
CBX6, CDK9, C2CD2, HERC3, CRMP1, USP22, BIN1, SMG1, GRID2, IRF2BP1, DNAAF9, NTN3, ADGRA3, KNDC1, FRRS1L, NUMBL, DAPK3, MYDGF, CDC42BPG, NCKAP1, CHTF18, NKX2-4, GATA5, HDAC10, IRS1,
PSMA7, WEE2, DENND11, LRRC75B, NHSL3, HBA2, SYNDIG1L, SLC2A13, THAP8, WDR62, COPRS, TMEM47, IRF2BPL, TAL1, CCNK, MORC4, PLXNB1, CREB3L4, ADGRB1, XBP1, KCTD9, IGSF9B, MAFG, GAREM1, EEIG1,
YWHAG, RHPN2, BRD7, UBE3C, ETNK2, ABHD11, POLK, TLE1, STRADA, MAF, PRAG1, ZFTA, SKIDA1, NCOA2, ATP5F1D, ANKRD10, SCRIB, MAP3K2, BRSK2, COPZ2, ANKRD28, BMP2, NATD1, SLC25A29, SCAMP2,
NDUFAF6, PLXNC1, PPY, HOMER1, RIMS2, GPSM1, EFNB2, SLC45A3, SREBF1, ULK1, RIMKLA, H4C15, TMSB15C, CHST14, DIPK1B, KLHL29, ABHD17B, WASHC1, TIMP2, TSEN54, MTUS1, ZFPM1, ENO3, KIAA1614, NPAS4,
LRRC27, MAEA, SLC9A7, PRKAR1B, MICALL2, TMSB15B, NAB2, SLC35D3, FSTL1, ZFYVE21, GJA4, SMARCD2, CEBPA, LPCAT4, CHST15, MYBPC2, GPR3, SIM2, SHISA9, CGREF1, NRARP, PRPS2, GRINA, INSM1, CASK,
TLE2, MACO1, CERS6, DDTL, SH3KBP1, PWWP2A, SAMD10, NT5C2, PIK3CB, SALL1, ANHX, ITIH5, WTIP, TM9SF3, PPHLN1, NAIF1, METTL24, SMURF1, RBM38, MARCHF9, ICMT, TSPAN9, PSD2, ZHX1, SGCB,
BNC2, CCDC166, CCDC102A, CBL, SNAPC4, LSM5, AVL9, FAM246A, STK32A, NONO, TEC, ARGLU1, AFAP1L2, ELL2, CHML, SLC20A2, RRP12, TMEM114, ADAMTSL5, MEF2A, SLBP, DZIP1L, CASP3, CHRFAM7A, LRP8,
LTBP3, KCNS2, ELMO1, EDF1, CHRM4, ZCCHC14, DUSP4, SBNO1, FADS6, FAM78A, KMT2D, ZYX, RPRML, TMEM215, TAMALIN, MYORG, STK24, SIX5, RELL1, B3GALNT2, ARFGAP1, VPS4A, DOC2B, HCFC1, YIF1A,
ERAP1, RILPL1, FLOT1, KRABD3, BCL7C, ECHS1, PLAGL1, UBE2G1, ADCK2, SPPL2A, DDX6, PTTG1IP, ENAH, TCEA2, CAPZB, CDK2AP1, SYDE2, ERO1B, ERICH1, ADAMTSL4-AS2, BAG1, RAB20, YY1, SLC43A2, ANKRD60,
SLC38A2, MAP3K14, CSNK1G2, UNC119B, FLII, FBN3, LSM14B, NDST2, CDC42BPA, LYPLA1, DENND2D, IRX4, MTMR12, C8G, FBXW5, SYNE1, RGMA, ASTN2, ULK2, GABRD, ALX4, KANK2, ZNF521, SLC35D2, RAN,
SLC25A39, TMEM171, PHLDA2, THAP12, GVQW3, TUBGCP3, REEP6, GNPDA1, RNF208, CFAP99, PNMA6E, SLC32A1, AKT3, DPCD, HRK, CUEDC1, MBOAT2, STK32C, AJAP1, HMGB2, PTPN21, NCOA6, PBX3, GNG12, PHKA2,
ACSF2, C2CD4C, SCT, MMP17, BCKDK, SOD2, IMMP2L, ULK4, HNRNPA0, SOAT2, NTN4, TMEM130, STRN4, SMAD6, WDR59, TEX38, TTC7A, BHLHE23, EPB41L3, ID2, PPP4R3A, AMZ2, ENTPD2, RFLNA, ANK1,
SGPP1, DPYSL2, PNMA2, RNF166, HOXB9, USP42, LNX1, STN1, WNT4, RELA, ZNF148, DRAP1, AGTPBP1, SYPL1, ARFGEF1, TCERG1L, LOC390937, RABL6, MAN1A1, PIM2, ESYT2, DENND2C, NCALD, KLK6, SLC35D1,
KDM6A, NPPC, ATP5PD, HSF4, SORT1, CEP72, NPTX1, SOBP, PKDCC, ADCY8, E2F6, USP34, GPBP1, KCNK5, PRIMA1, LONRF2, FGF19, PPM1M, PDPK1, SLC24A4, EVL, PKN2, NSD3, SHOX2, GFI1,
TLN1, MAPKAPK2, HEYL, CDKN2A, PRPF8, UTF1, CHST8, NBPF11, GOLPH3, FGF22, CEP55, SLC25A1, SLC4A11, SLC4A10, RTN4RL1, RGCC, RFK, DNAJC21, IRF4, MYCL, TCAF2, LARP6, DTNBP1, CHCT1, CLEC2L,
RYK, ADAMTS8, APOLD1, CASTOR2, GRAMD2A, GPR173, TLCD3A, ACE, RHOD, PRKAG2, MACROH2A1, SH3D19, SLC41A2, RFTN1, IGF2R, EBF4, TSPAN5, TRPC3, TSSK3, H3C7, TMEM131, MYL9, RHOG, LRRFIP1, KCTD1,
FOXK2, IBA57, SCX, LZTS3, GSG1L, PPP1R3G, AUH, WRAP73, IFI27L2, PRKD3, LRRC14, LYSMD2, L3MBTL4, ADGRB3, NTSR1, URGCP-MRPS24, POLR2J, MAEL, STAC2, KPNA3, FRMPD3, BBS9, PPM1J, PIP4P1, UNC5A,
GAL3ST3, PLCD1, DLGAP4, GGN, THNSL2, CXCL16, STK40, MTSS2, FBXW4, BICD1, FOXO3, ZNF786, TOP2B, KATNAL2, NSMF, ARHGAP20, PMPCA, ENTR1, ZNF362, TIGD2, NPTXR, DUS1L, MAP3K6, TMEM238, PTGR3,
SLC30A4, MED22, CEP43, RPL8, PWWP2B, SOX18, TWIST1, RHCE, E2F1, ZNF260, CYTH3, TEX9, KDF1, GBX2, TMEM200B, SCARF2, BAZ1A, LRMDA, PAIP1, RHOBTB1, DENND5B, CCDC93, CASKIN2, RNF19B, UNC5D,
FYN, TMED1, AURKAIP1, R3HDM2, CHN1, ZDHHC14, OAT, LAMTOR2, RASL11B, ADRA1D, JMJD1C, FBN1, LRRN2, SV2C, CENPT, NPAS2, RAP2B, CIAO3, CTAG2, C3, SPI1, EPHB2, HOMER3, ENDOD1, EIF5A2,
KLHDC3, PDS5A, FGF4, ADAMTS2, ULBP3, EHMT2, TNNI3, DYNLT2B, CD99, CAMKV, CSTB, E2F2, SRMS, SSC5D, TMEM237, RAPGEF5, E2F8, DOK6, CLCN7, TBXT, ELL, MAP3K12, LRRK1, RANGAP1, EIF4E3,
ARFGEF3, TMEM201, KCNK9, HRURF, UBR5, SACK1H, NDE1, MARF1, ECPAS, CREG2, H6PD, CNIH2, CSRP2, EEA1, KLF6, GINM1, AMPH, GPRIN2, TMTC1, DNAAF3, SLC45A4, ELFN2, DLEU7, REEP5, ADAMTS14,
MED26, EP400, MXD4, MAPK11, PHACTR3, PHLPP2, RUVBL1, ELAVL3, APP, MKRN1, UAP1, KCNC4, SYNGAP1, GID4, DNM1, PYCR3, ZBTB17, GOLGA3, LAMTOR3, MAN2B2, PGGHG, VKORC1L1, CCSAP, BICD2, DALRD3,
NKAIN4, ERFE, B3GALT1, HECTD4, DYNC1LI2, TXNRD3, COL1A1, SELENOO, GXYLT1, STIMATE, STIMATE-MUSTN1, SYCE1, MOXD1, CACNA2D1, KCNB2, HLA-C, KCNH6, SNED1, RECQL4, CPNE2, ATRAID, POU6F1, WDFY3, GIGYF1, UBE2S,
CDKN1C, CDC25B, CENPB, RBM15, TMCO4, TSC22D1, SYT6, LRP6, SLC30A1, L1CAM, ZCCHC2, CBX1, DYRK1B, HACD2, TCF20, TMEM163, NEUROG2, GRB2, ANXA4, EFHD2, NDUFAB1, FAM13A, ZC3H7A, ANKRD34B, TRIM33,
DLK2, ARHGEF16, PPP1R2, SFMBT2, SYT5, EIF4B, BMP8B, AKIP1, HNRNPA2B1, COL8A2, KIF27, GPCPD1, LENG9, TFCP2L1, PSD4, CNNM3, ERRFI1, KCP, CADPS2, SP3, BICDL2, SRCIN1, SLC25A33, TRA2B, CEND1,
GADD45G, TEAD3, TXNDC11, NKX2-8, RP9, PRICKLE2, ZNF385B, EZR, MAGI3, CYBA, FSTL3, PRKCE, ALKBH2, LNX2, AMMECR1L, VPS54, CRLF3, VEZF1, ADAMTS17, PLEKHA2, WNT10A, KIAA0040, CASTOR1, RRP1B, CHPF,
EPHA6, SHD, SOCS1, HUWE1, PACSIN1, XRCC3, CPLX1, LRATD2, IGF2BP2, FAM81A, SAR1A, SNAI1, NR4A2, ZNF32, HCST, DNMT3B, TENT4A, SLC1A2, SPTBN1, NCAPD3, NBPF14, MAOB, MED13, MKI67, NUTM2E,
COG1, TMEM41B, NES, RMI1, ZBTB46, SLC25A37, MTNR1A, ST3GAL2, OVOL1, RSPO1, SNTA1, EDIL3, BBLN, APBB1, KCNA3, USP36, LPCAT1, CDH24, SERTAD3, TUBGCP2, LY6H, ANXA5, RFNG, MED13L, VCP,
RNASE12, SIN3A, P2RX2, ACOT12, AKAP5, C1D, RSBN1, DUSP2, RNF38, RNF152, EN2, KRTAP5-11, PRDM12, MAX, EFS, PFKL, LONRF1, RANBP17, ACSL3, RPL22, SLC12A4, FAM3A, SLC26A1, SAMD14, MCTP1,
IER2, STX10, ABLIM2, TENM4, NRTN, MLLT1, CCDC57, NFKBIE, SURF1, SURF2, GNA11, UBE3A, SLC6A9, SHTN1, TRPC4AP, MCM9, QDPR, RNASET2, CRAT, TACC3, KPNA2, UBP1, TXNRD2, ZNF704, EZH1,
LRP12, RNF130, SNX14, CD58, SPESP1, DHRS12, SETD3, CTNNAL1, EPS15, TRAPPC10, GLRX2, MPPE1, TCF24, POLR3H, LRRC45, FBXO3, LMTK1, SLC39A3, CNTN4, EHD2, QRICH1, CEP95, WDSUB1, FOXP2, RDX,
SORCS2, CA2, ACVR2A, NSUN2, MIPEP, CORO2B, MADCAM1, FN3KRP, ITSN2, RAB11FIP4, PRG2, SKI, NOM1, ADAM8, ADAMTS10, DLGAP2, DEDD, DOCK1, TIPE1, HS3ST1, SLAIN1, SHISAL2A, TP73, LRRC71, ZNF318,
UGDH, EIF3J, TMEM134, HTR6, TTC13, ARV1, EXD3, GNB4, OCA2, HIVEP3, PRKX, EBF3, COMMD7, ALYREF, H2AZ2, RAB2B, CISD3, TPTEP2-CSNK1E, GPR63, KCNK13, ATXN7L3, PLXNB2, PDLIM3, PPDPF, TMOD2,
SHISA2, RAD21, PRICKLE4, SYNRG, NTSR2, PIGP, FBXL8, TSPAN13, UNC93B1, FZD10, KCTD21, PITX3, EXOC5, OLFM1, JOSD1, TRMT61A, ATG4B, THAP4, RPL28, RALY, MESD, ITM2C, B4GALT4, ANO10, EIF6,
HPN, OTUD1, NAA10, PMF1-BGLAP, GCNT4, MTDH, SEC63, CNOT6L, ZFYVE28, HMX1, TIMCC, KCNH3, ZNF250, CLIP2, DENND2B, RGPD6, ZBTB7C, NHERF1, MBOAT1, SLC6A20, H2AZ1, SPTAN1, MAP4K3, ADAM33, MAP7D2,
KEAP1, CNN3, ATG12, MAP3K15, PPFIA2, GOLM1, SPRED3, WEE1, SMAD2, ID4, ALK, NALCN, ONECUT2, CLCF1, MYH11, BNIP3, B3GNT7, BCL10, PREX1, PLPP2, SOX11, ICAM5, CACNB2, PATJ, SCAF1,
INKA1, FLT1, LRRC37B, CATSPERZ, LHX3, TANC2, WWC2, RAB23, STRN3, PKN1, MRPL30, TMCC1, RFPL3, CASZ1, OGFOD3, PPIC, XPO1, UBALD2, CASP6, FDXR, GPR75-ASB3, WNT11, FBXL13, POLGARF, SH3RF1,
SCRN1, TOR1A, TNFSF12-TNFSF13, HJURP, PYCR2, SH3GLB2, DPYSL4, NPFFR1, ESRRA, GRIN3A, ZNF496, MARCHF8, NPTX2, VPS26B, PTF1A, NUMA1, ZC3HAV1L, MFSD12, SMIM39, ZNF541, TRAK1, C1QTNF5, CYS1, SDC4, MSI1,
PYGO1, IGFBP4, ZNF16, PRELID1, TMEM151B, ISY1-RAB43, NAPB, HACL2, TWIST2, SLC12A8, SLC22A5, MANEAL, MAPK1, TRAM2, PIEZO2, CPT1B, FAM53A, ISCA2, TCF7L2, RHOC, NT5M, USP4, TWF1, SLFN11, SMURF2,
NT5DC3, PPP1R14C, PLD5, IGDCC4, TWF2, UCKL1, TMED7-TICAM2, LBR, CRAMP1, ADAMTSL4, PHPT1, SLC29A2, ADSS2, PSMG1, TUG1, MNT, ARNT2, LEMD2, CCT7, TFRC, GCH1, SMARCC1, FLNC, SPMIP4, PCSK7,
DNAH2, LRRC32, MSL1, SOX21, MAP3K10, PDE7A, TLCD4-RWDD3, ZNF653, STOX2, DDIT4L, CFAP97, SLC12A6, HNRNPUL2, FHIP1A, KCND3, GPR139, GPR68, SYN2, MANSC4, SRD5A1, RNF227, SYTL3, RIPK4, USP46, KIAA1755,
ABCA5, REEP1, FOXJ3, ARVCF, ONECUT1, FOSL1, ASXL3, HEG1, FBLN2, GCNA, ENTPD8, BRME1, FOXE1, ZNF512B, GRK5, MSRB1, CUL3, AJUBA, PDXK, MAP2K5, LRRC23, NAAA, MOGS, TTC3, DGLUCY,
NACAD, HES7, GRIN3B, TNFAIP8, DUOXA1, DOCK6, DIPK2A, NCBP3, FOXL3, TEX22, HOXA13, ANP32B, TOX2, SLC44A2, STMN1, MCIDAS, SMIM29, NCAM2, CCZ1B, LAD1, RASEF, LEF1, ITGA9, DENND5A, BARX2,
FANCA, TTC6, KIAA1328, TPGS2, ILDR2, INA, BORCS8, RBM48, FZD9, CACNG6, SLC25A22, HYCC1, DAGLB, SYT2, GJB2, FBXW11, SHISA7, LRP5, TNFRSF13C, CORO2A, ANAPC2, TENT5A, SSH1, FSIP1, RNASE3,
GRTP1, PRPSAP1, TNFRSF25, GNPTG, ZNF777, HDAC3, RELL2, ZC3H8, ACTN1, GNA13, ZNF12, TMEM44, XPO6, DMXL2, SRXN1, MACROD1, EDN3, MPRIP, POLE2, RPL7A, GIPC1, POLR2D, METTL8, SEZ6L, CACFD1,
CACNG7, MYBL2, CRELD1, TMEM120A, CRTC2, YWHAH, ADCYAP1R1, RAVER1, BMP1, SERGEF, CTDSP2, MTA2, CCND2, LRIG3, TMEM52, PLD6, CDC42EP5, UBE2J2, RSPO3, MKX, HOXD1, HACE1, PHYHIPL, FBXO41, COPS7B,
DENND6B, KCNC1, HDAC5, ZXDC, BCL7B, ST8SIA6, SLC26A5, PGM3, ZFP92, NAA38, TRAPPC5, CLTB, CD164, PRELID3A, DIP2A, PCSK4, MIMS2, AVPI1, MPC1, SMCHD1, ZNF605, CHFR, MAP3K1, GBX1, RNF170,
UPF2, APLN, HEXD, TDRD10, PPP2R5B, TBC1D10A, MYLK, NOVA2, FA2H, TCF7L1, ICA1L, DDN, MLLT3, ADCY2, EIF4E1B, SNCB, AIFM2, GLDC, EPHA8, GPR75, DCDC2C, TUBB4B, CEP57, CDK2AP2, GPR135,
PPIP5K1, GET4, KIF26B, TMEM132B, CPAP, CNRIP1, WASF1, CDC40, PLXNA2, EEF1AKMT2, ATXN10, BCL9L, NMNAT3, PSCA, STX6, KCTD7, GRPEL1, FAM219A, ANOS1, TRERF1, UPP2, HNRNPLL, SYT13, ECE1, TTC9B,
GPC4, KHK, RUFY2, NKIRAS1, TOM1L2, DRC3, KLRG2, RAB24, PIANP, ZNF808, ECI1, PRKCQ, FGFR1, TEX2, PPP1R3F, TADA1, NAPRT, RPS2, GNL1, RAB22A, SF3A2, EMC6, ZFAND2A, NYAP1, ZNF124,
CTBP1, NPC2, UBE2L6, ATXN3, TAPT1, ADIPOR1, ZFYVE1, PTPRU, POLR1A, GPR12, TLCD2, SYTL2, PUDP, POLM, MMAB, AXIN1, UCN, PIP5K1C, PPM1G, XYLT2, RNPS1, ZNF784, TACR1, CCNE1, B3GAT3,
GLUL, NANS, MXD3, ATP8B1, SCML2, PROC, TSEN34, SLC2A8, MORC2, SPRN, ENOPH1, TMEM65, FGD5, PLIN3, USP54, LLGL1, MYCBP2, LRP2, CACNA1G, DHDDS, PGRMC2, HNRNPDL, DNPEP, GCSH, DHFR,
TMEM179B, NPLOC4, FLNA, PYGL, TGFB1, KBTBD11, BPNT2, IER5L, KCNQ4, IFNAR2-IL10RB, ATP8A1, NID2, PPP2R2A, ZNF845, ACHE, SETX, NTRK3, ENTREP3, SMPD3, CSK, SLC6A4, PLK2, TMEM229B, LRRC58, SLC12A2,
ADGRE3, CPNE1, ZFR, PKMYT1, DPF1, KIF26A, DUSP12, EFNA2, PLEK2, MMD, RALGPS1, ANK3, RASD1, STK4, HEY1, PABPC4, FN1, CHLSN, PRRC2A, PPIL6, HBEGF, PPP1R12C, PROK2, ENTPD5, BBOF1,
FARS2, LYRM4, PSIP1, SNRPD2, FLOT2, SLC35G5, EFNB3, TLX3, POC1B-GALNT4, DHX9, SCGB3A1, HCN1, ZFP36, WDR43, RAB1B, ZNF783, TUBB2A, ADAM11, KIF1B, METTL27, PCGF3, HSPE1, DEAF1, ATP8B2, POLE3
